Gene set: UOK101
Species: Homo sapiens
Database: Harmonizome dataset CCLE Cell Line Gene CNV Profiles
Description: cell line derived from kidney (Cancer Cell Line Encyclopedia)
Set type: cell line
Association: gene-cell line associations by copy number variation of gene across cell lines
Measurement: copy number variation by microarray

High copy number (417):
SAXO6 IL26 IL22 SV2C IFNG TMEM41B RAP1B SNORA70G LOC100507250 EXD3 NUP107 SPTBN4 FCGR1CP ERVV-1 ZBTB20-AS1 ERVV-2 SLC35E3 LOC645166 CPM MDM2 GRK3 PRR14 LOC388692 FAM27C COBL
SLIT3 LIPM LIPJ LIPF LIPN TNFRSF13C SHISA8 RNLS LIPK CENPM SMIM45 LINC00865 TMEM35A MIR4679-2 MIR4679-1 ANKRD22 FAS-AS1 FAS ACTA2 RPP30 ANKRD1 HTR7 SREBF2 CEP55 NUDT9P1
LINC00502 FLJ37201 KIF20B MARK2P9 MIR107 TNKS2 PPP1R3C FGFBP3 PANK1 BTAF1 CYP26C1 CYP26A1 MARCHF5 HHEX INA RPEL1 STAMBPL1 NT5C2 PCGF6 DNTT OPALIN TM9SF3 TLL2 CPEB3 PCGF5
IGLL3P MYOF CYP2C8 CYP2C9 CYP2C18 SLC16A12 IFIT5 IFIT1 IFIT1B EXOC6 PIK3AP1 ENTPD1 LGI1 KIF11 RBP4 PDE6C BLNK MIR3157 CC2D2B FFAR4 NDUFB8 SEC31B HECTD2 HECTD2-AS1 CYP2C19
IFIT2 IFIT3 IDE SNORA12 CWF19L1 SLIT1-AS1 LIPA LCOR FRA10AC1 ZNF518A ACSM6 LOXL4 PDLIM1 MIR1287 COX8A CNNM1 WNT8B CRYBB2P1 BLOC1S2 OLMALINC SCD HIF1AN CNNM2 AS3MT CYP17A1
NKX2-3 BORCS7-ASMT BORCS7 PIPSL CHUK CPN1 ERLIN1 KCNIP2-AS1 KCNIP2 NPM3 FGF8 OGA NOC3L PPRC1 NOLC1 HELLS PLCE1-AS1 CH25H FRAT1 HPS6 ARHGAP19 CLEC18A BTRC R3HCC1L GOT1
HPS1 MIR4685 PYROXD2 TAF5 PKD2L1 CUTC ENTPD7 COX15 SLC25A28 ALDH18A1 TCTN3 MIR3158-1 MIR3158-2 MIR4682 POLL FBXW4 DPCD SLC35G1 PITX3 ELOVL3 CALHM2 SORBS1 LDB1 MARVELD1 XPNPEP1
LRP5L TBC1D12 ADD3-AS1 C10orf62 ANKRD2 ADD3 PLCE1 FRAT2 SH3PXD2A-AS1 MIR1307 MMS19 ATP5MK PRLHR CALHM3 PRDX3 GOLGA7B SFXN4 CRTAC1 NANOS1 FAM204A SNORA19 MIR4681 EIF3A ARMH3 DNMBP
DNMBP-AS1 RAB11FIP2 CASC2 SFRP5 ZFYVE27 PI4K2A MORN4 HOGA1 UBTD1 ADRA2A CCNJ RPL13AP6 PDCD4-AS1 MIR4680 SHOC2 BBIP1 PDCD4 SMNDC1 FBXL15 PSD NFKB2 RRP12 SMC3 C10orf95 CUEDC2
MIR146B C10orf95-AS1 RBM20 MCMBP SEC23IP CACUL1 MXI1 ACTR1A OTUB1 NEURL1 GPAM DENND10 DUSP5 TRIM8 TOMM20 MIR4482 GSTO1 ENTPD1-AS1 GSTO2 LBX1 LBX1-AS1 SLK TIAL1 ABCC2 RGS10
ITPRIP GBF1 AVPI1 ALPP CALHM1 BAG3 PGAM1 EXOSC1 ZDHHC16 PDCD11 SLC68A1 SORCS3 MIR609 MIR548Q ARL3 MIR936 COL17A1 SFR1 WBP1L INSYN2A SEMA4G PDZD7 MIR608 LZTS2 KAZALD1
TWNK MRPL43 SFXN3 TLX1NB TLX1 GRK5 FANK1 C10orf88 SH3PXD2A CUZD1 CFAP58 SORCS1 STN1 FAM24B LOC399815 INPP5F FAM24B-CUZD1 C10orf90 SUFU ARHGAP19-SLIT1 SLIT1 GFRA1 CCDC172 DCLRE1A NHLRC2
PLEKHS1 MIR4483 SLF2 MIR378C ENO4 PAX2 SFXN2 ZRANB1 MIR4296 FAM53B CTBP2 CASP7 HABP2 NRAP PLPP4 BCCIP DHX32 MIR4484 OAT C10orf120 DMBT1L1 PSTK IKZF5 TEX36-AS1 ZDHHC6
TEX36 FAM24A NKX1-2 MKI67 LHPP NPY4R CFAP43 HNRNPA1P33 GBE1 PNLIP PNLIPRP1 PNLIPRP2 PNLIPRP3 SMAD4 MGMT NPS TRUB1 ADRB1 FHIP2A SPMIP5 MIR4295 SHTN1 HPSE2 AFAP1L2 WDR11-DT
MIR3663 VAX1 KCNK18 EMX2 EMX2OS SLC18A2 FOXI2 HMX2 BUB3 HMX3 ACADSB FLJ37035 LOC283038 UROS MMP21 MIR4297 EBF3 EEF1AKMT2 PXMP4 ADAM12 MIR2110 TDRD1 HSPA12A GLRX3 C10orf143
CTAGE7P PDZD8 VWA2 BNIP3 PPP2R2D ACSL5 CLRN3 CHST15 EDRF1 PLA2G6 TCF7L2 GPR26 NSMCE4A PDXDC2P-NPIPB14P CCDC186 CPXM2 LINC01164 WDR11 ABLIM1 PTPRE RPS5 TACC2 PLEKHA1 ARMS2 MIR3941
DPYSL4 LINC00842 VTI1A BTBD16 NKX6-2 PWWP2B LINC02870 DOCK1 ATE1 STK32C JAKMIP3 SYT15 HTRA1 ABRAXAS2 GPRIN2 TCERG1L LRRC27

Low copy number (194):
PPP2R2C, GHR, SNTB2, FBXO4, CCDC152, RIMOC1, TGDS, HIF1A-AS2, SELENOP, PALS1, RBFOX1, SLC2A9, SOX5, INPP5D, NRXN3, SOCS6, CELF4, HYDIN, MCC, DMRT3, DMRT2, DMRT1, PDE8B, DAOA-AS1, DAOA,
HIF1A, CNTN3, RAB2A, STAG2, ORC4, MDGA2, DPH6-DT, KCNE1, FAM238C, RFX3, CABYR, IMMP2L, RMC1, NPC1, TTC39C, CPVL, ANKRD29, MIR320C2, RIOK3, SHANK2, CABLES1, HRH4, IMPACT, OSBPL1A, LAMA3,
SS18, PSMA8, GDNF, AMACR, RXFP3, C1QTNF3, TARS1, MTMR12, C5orf22, MIR4279, GOLPH3, PRLR, AQP4, PCAT18, BRIX1, DNAJC21, RAD1, GOLGA8T, LOC340113, SUB1, NUP155, CAPSL, IL7R, RANBP3L, SKP2,
LMBRD2, MIR580, AGXT2, TTC23L, TAF4B, TTC33, PTGER4, LOC100506548, SNORD72, RPL37, EGFLAM-AS4, SLC1A3, NPR3, ZFR, LOC646719, DROSHA, NADK2, OR11H2, EHBP1, MROH2B, AQP4-AS1, RICTOR, LOC729950, MIR3650, ANXA2R,
LOC100132356, LIFR, PAIP1, LOC153684, DAB2, UGT3A2, SLC35D4, PIP5K1B, OSMR, CCL28, HMGCS1, NIM1K, TMEM267, C5orf34, LOC648987, PRKAA1, CPLANE1, NNT, EGFLAM, WDR70, MIR605, OR4M1, B4GALT6, SLC25A52, FYB1,
KCTD1, ZBTB35, OR4K2, CARD6, MAGI2, C1QTNF3-AMACR, MIR302F, DSC2, DSC1, SPEF2, TTR, TRAPPC8, ZNF14, RNF125, OXCT1, IMPA2, RNF138, MRPS30, NIPBL, OR4Q3, DSC3, CDH6, LOC100652770, UGT3A1, MEP1B,
C9, SLC45A2, DSG1, DSG2, PLCXD3, FGF10, PDE4D, WBP11P1, ZNF271P, ZNF24, ZNF396, MIR3975, ZNF521, MIR187, C18ORF21, INO80C, DSG4, CHST9, DSG3, MAPRE2, GALNT1, SLC39A6, ELP2, CDH2, VRK3,
PDZD2, DTNA, KLHL14, HCN1, C6, NOL4, TPGS2, ZNF397, ZSCAN30, ARHGAP22, LRRC19, OR4N2, DUSP16, KIAA1328, MIS18A, ASXL3, MIR4318, MST1L, PLAA
